microRNA set: Faxc
Species: Mus musculus
Database: miEAA, miRTarBase mature

microRNAs (1):
- mmu-miR-3065-5p
